Organism: Homo sapiens
Source: miEAA, miRWalk GO mature

microRNAs (64):
- hsa-let-7a-5p
- hsa-let-7b-5p
- hsa-let-7c-5p
- hsa-let-7e-5p
- hsa-let-7f-5p
- hsa-miR-1-3p
- hsa-miR-100-5p
- hsa-miR-101-3p
- hsa-miR-103a-3p
- hsa-miR-122-5p
- hsa-miR-124-3p
- hsa-miR-125b-5p
- hsa-miR-1260b
- hsa-miR-1301-3p
- hsa-miR-155-5p
- hsa-miR-15b-5p
- hsa-miR-16-5p
- hsa-miR-181a-2-3p
- hsa-miR-185-5p
- hsa-miR-186-5p
- hsa-miR-18a-3p
- hsa-miR-192-5p
- hsa-miR-193b-3p
- hsa-miR-199b-5p
- hsa-miR-21-5p
- hsa-miR-215-5p
- hsa-miR-221-3p
- hsa-miR-222-3p
- hsa-miR-223-3p
- hsa-miR-25-3p
- hsa-miR-26a-5p
- hsa-miR-26b-5p
- hsa-miR-296-3p
- hsa-miR-29b-3p
- hsa-miR-30a-5p
- hsa-miR-30b-5p
- hsa-miR-30c-5p
- hsa-miR-320a-3p
- hsa-miR-324-3p
- hsa-miR-324-5p
- hsa-miR-328-3p
- hsa-miR-331-3p
- hsa-miR-335-5p
- hsa-miR-339-5p
- hsa-miR-342-5p
- hsa-miR-34a-5p
- hsa-miR-361-5p
- hsa-miR-375-3p
- hsa-miR-378a-5p
- hsa-miR-423-3p
- hsa-miR-424-3p
- hsa-miR-425-5p
- hsa-miR-484
- hsa-miR-505-5p
- hsa-miR-615-3p
- hsa-miR-671-5p
- hsa-miR-7-5p
- hsa-miR-744-5p
- hsa-miR-877-3p
- hsa-miR-877-5p
- hsa-miR-92a-3p
- hsa-miR-92b-3p
- hsa-miR-93-5p
- hsa-miR-98-5p

microRNA set: GO0006337 nucleosome disassembly
